microRNA set: WIPF1
Species: Homo sapiens
Database: miEAA, NPInter mature

microRNAs (54):
hsa-miR-1224-3p, hsa-miR-1253, hsa-miR-1257, hsa-miR-1266-5p, hsa-miR-1277-3p, hsa-miR-1284, hsa-miR-1321, hsa-miR-1322, hsa-miR-136-3p, hsa-miR-141-3p, hsa-miR-144-3p, hsa-miR-1470, hsa-miR-153-3p, hsa-miR-196a-3p, hsa-miR-196b-3p, hsa-miR-1976, hsa-miR-200b-3p, hsa-miR-205-3p, hsa-miR-2115-3p, hsa-miR-2116-3p, hsa-miR-2355-5p, hsa-miR-296-3p, hsa-miR-29b-2-5p, hsa-miR-30a-3p, hsa-miR-30d-3p,
hsa-miR-30e-3p, hsa-miR-3132, hsa-miR-3180-3p, hsa-miR-3202, hsa-miR-335-3p, hsa-miR-33a-3p, hsa-miR-361-3p, hsa-miR-365a-3p, hsa-miR-379-3p, hsa-miR-423-3p, hsa-miR-4259, hsa-miR-4270, hsa-miR-4277, hsa-miR-429, hsa-miR-4290, hsa-miR-4305, hsa-miR-544a, hsa-miR-545-3p, hsa-miR-570-3p, hsa-miR-590-3p, hsa-miR-606, hsa-miR-622, hsa-miR-642a-5p, hsa-miR-655-3p, hsa-miR-7-1-3p,
hsa-miR-7-2-3p, hsa-miR-9-3p, hsa-miR-92a-1-5p, hsa-miR-98-5p
